# PMC7423166 F9

Organism: Homo sapiens
Source: Enrichr library PFOCR Pathways 2023
Set type: genes read from a pathway figure of a published paper
Resource: https://pfocr.wikipathways.org/

Genes (10):
- PPARA (peroxisome proliferator activated receptor alpha)
- ABCG8 (ATP binding cassette subfamily G member 8)
- CYP7B1 (cytochrome P450 family 7 subfamily B member 1)
- GBA1 (glucosylceramidase beta 1)
- BAAT (bile acid-CoA:amino acid N-acyltransferase)
- HSD3B7 (hydroxy-delta-5-steroid dehydrogenase, 3 beta- and steroid delta-isomerase 7)
- CYP8B1 (cytochrome P450 family 8 subfamily B member 1)
- CYP27A1 (cytochrome P450 family 27 subfamily A member 1)
- CYP7A1 (cytochrome P450 family 7 subfamily A member 1)
- ABCG5 (ATP binding cassette subfamily G member 5)

Study: PMC7423166
